Gene set: NCI-H1299
Species: Homo sapiens
Database: Harmonizome dataset Klijn et al., Nat. Biotechnol., 2015 Cell Line Gene CNV Profiles
Set type: cell line
Association: gene-cell line associations by copy number variation of gene across cell lines
Measurement: copy number variation by microarray

High copy number (1642):
GNPDA2, CYP2A7, VXN, GABRA2, GABRG1, GUF1, YIPF7, VCPIP1, C8orf44, PTTG3P, MYBL1, C8orf44-SGK3, SGK3, ADHFE1, SPIDR, VDR, ADAMTS20, PRICKLE1, ANO6, TMEM117, MUC19, KIF21A, PDZRN4, PUS7L, FAM184B,
ALG10B, SLC2A13, PLEKHA8P1, RNY5, MED28, NELL2, YAF2, ZCRB1, PPHLN1, IRAK4, TWF1, ABCD2, LAP3, LINC00293, REDIC1, LCORL, NCAPG, AFG1L, DBX2, RACGAP1P1, LOC100287846, SNX3, CNTN1, GXYLT1, CPNE8,
DCAF16, CEP162, COX7B2, RIPPLY2, CYB5R4, LRRK2, KCTD8, LOC100506908, MRAP2, MIR4275, BST1, TAPT1-AS1, KLHL32, POPDC3, POPDC1, POPDC1-AS1, SLC34A2, UBE2W, SCML4, TAPT1, LY96, TMEM70, ELOC, BACH2, ARL5A,
SEC63, FOXO3, LIN28B, CASP8AP2, GJA10, SLIT2-IT1, RAB28, LINC01096, NKX3-2, LINC01097, HSP90AB2P, QDPR, PREP, LINC00938, ERMARD, SOBP, KCNIP4, LIN28B-AS1, DYNLT2, C6orf120, PHF10, LOC729088, MMS22L, MIR4464, GPR6,
LRRCC1, RAB6D, CDC40, NR2E1, WASF1, LOC100287632, PSKH2, RNGTT, FAM184A, MCM9, ASF1A, CLRN2, UFL1, FHL5, PHOX2B, WDR27, SYNCRIP, LINC01085, SEL1L3, PROM1, DOP1A, BOD1L1, SNHG5, SNORD50A, SNORD50B,
ARMC2, SLIT2, LOC100506276, GABRA4, SESN1, CEP57L1, CCDC162P, TBC1D19, ME1, RWDD2A, SNX14, POTEE, KCNIP4-IT1, STAM2, CPEB2, GABRB1, LINC00242, HACE1, PGM3, LOC391636, NDUFAF4, LOC440910, SOD3, ZBED11, SHISA3,
FGFBP2, FBXL5, CC2D2A, CD38, PRSS35, PPARGC1A, RPRM, OSTM1-AS1, ATP8A1, IL7, CFAP206, DACT2, MIR548B, MIR5091, SNAP91, STIM2, CCKAR, BEND4, UBE3D, AK9, GPR63, FUT9, FIG4, LINC00574, FYN,
SLC30A9, DCAF4L1, TMEM33, HEBP2, DLL1, GBA3, PKIA, ZC2HC1A, MIR4644, RBPJ, CCDC149, SLC5A7, ZBTB24, PPIL6, CD164, SMPD2, FAM120B, MTRES1, RALYL, LOC154449, CEP85L, MIR548AI, ADGRA3, PRDM13, AMD1,
ULBP3, ATP6V0D2, MZT2A, CCDC74A, POTEKP, TUBA3D, LOC150776, MIR4784, TBC1D1, LOC100507460, LINC01120, LOC401010, LOC729603, LINC03124, LINC01590, N4BP2, DHX15, MIR573, FGFBP1, SLC22A1, ORC3, RARS2, LOC100505912, AKIRIN2, BCKDHB,
LOC344967, FAXC, CNR1, SLC35A1, OSTM1, TRGC1, RAET1L, GJB7, MIR3145, CDK19, RAET1K, NHSL1, SH3BGRL2, ULBP2, GRXCR1, LOC285762, SMIM8, SLC35F1, LIMCH1, LOC643962, DCBLD1, SMOC2, SLC60A2, STMN2, ROS1,
ULBP1, TTK, RBM47, MIR4802, GOPC, BRD7P3, NUS1, CPEB2-DT, NXPH2, TRAF3IP2-AS1, CAHM, RPS6KA2, CCNC, SRSF12, PNRC1, TSTD3P, REV3L, PLN, PRDM1, SPACA1, MICAL1, USP45, MIR1913, BEND3, PDE10A,
SLC7A13, IBTK, PPP1R14C, MIR218-1, LGI2, COQ3, ZNF292, MAN1A1, PNISR, SEPSECS-DT, SLC16A10, CDRT15P3, C6orf163, LOC100506827, ANAPC4, TBX18, IGF2R, F2RL1, PGM2, ATG5, GJA1, ELOVL4, SNORA33, SNORD101, SNORD100,
RPS12, SLC18B1, IRAK1BP1, ABCA11P, MIR571, EPB41L2, ZNF141, PTPRK, FAM162B, VNN2, SPOPL, RNASET2, CEP43, MIR3939, PDS5A, COMMD8, ARFGEF3, LOC100422737, LOC100129215, RPF2, SEPSECS, GTF3C6, QRSL1, VNN3P, NFXL1,
CNGA1, GPRC6A, OCIAD2, HECA, LCA5, NT5E, THBS2, LINC01621, CHRNA9, TRAF3IP2, PM20D2, HMGN3, HTR1E, PHIP, HMGN3-AS1, ABRACL, UCHL1, RTN4IP1, ZC3H8, RGPD8, ZC3H6, RHOH, IL37, ECT2L, RELL1,
RWDD1, TIAM2, AFDN, UTRN, MED23, CGA, METTL24, ARG1, PI4K2B, RAET1G, ENPP3, CTAGE9, NSUN7, OR2A4, PLEKHG1, FBLN7, DTHD1, VNN1, RSPH4A, CORIN, PBOV1, QKI, COL12A1, KPNA5, ZUP1,
TMEM87B, TMEM200A, KLHDC4, ZNF718, ZNF876P, ZNF732, SLC22A2, ZCCHC4, MPC1, TENT5A, STXBP5, PACRGL, SLC10A4, ZAR1, C1QTNF7, GSTM2P1, CLDN20, FRYL, ARAP2, CRYBG1, LINC00311, PACRG-AS1, CALHM4, TRAPPC3L, LINC00473,
NWD2, RPS6KA2-IT1, TTL, POLR1B, CHCHD5, MTCL3, ZNF595, CCR6, DDX18, OPRM1, PSMB1, PDCD2, TBP, CALHM5, CALHM6, OCIAD1, CWH43, MIR1255B1, MIR5093, LOC727710, MIR587, LAMA2, TAAR3P, TAAR1, TAAR2,
LOC643072, TFB1M, CENPW, RAET1E-AS1, PCDH7, CD302, LINC00602, C6orf118, LOC100507477, NIPAL1, REPS1, CCDC28A, LOC100507462, RFX6, LRP11, RFC1, AIRN, LOC643623, AFDN-DT, LOC100506851, SDIM1, TAAR6, MIR548H5, WDR19, SLC22A3,
TUBA1C, TAAR9, PTTG2, TPBG, STAU2, MAP3K4, KLF3-AS1, ATP10D, KIAA0408, MIR4466, DNAJC22, MAS1, SMARCD1, FAM114A1, AKAP7, TLR10, TLR1, TLR6, MIR574, PGCKA1, DKFZp451B082, TAAR5, LOC100508631, ENPP1, HGC6.3,
TMEM156, KLHL5, TAAR8, DYNLT1, MIR5591, GRM1, IYD, LOC100289495, GPD1, TMEM181, STX11, MIR3668, TCP10L2, TXK, GPR31, AGPAT4-IT1, LOC401127, TXLNB, SMPDL3A, SMIM14, CCN6, UGDH-AS1, MARCHF7, TBXT, SCAF8,
MIR4801, KLF3, NHSL1-AS1, PRPH, ARID2, ARID1B, L3MBTL3, STX7, AGPAT4, LPAL2, HDDC2, NOX3, FBXO5, MTRF1L, MIR588, SAMD5, FMNL3, PRPF40B, RAET1E, HEY2, CLVS2, PKIB, LAMA4, LOC645434, FAM186B,
PNLDC1, MTHFD1L, EPM2A, RAB32, MRPL18, UBE2K, TCP1, ACAT2, SNORA20, LOC100129518, SNORA29, SOD2, TROAP, C1QL4, LOC441179, LINC01558, WTAP, MAP7, SERINC1, HSF2, TUBA1A, COX7A2, CDC50A, SLAIN2, KLB,
ECHDC1, TUBA1B, TRMT11, RNF217, RNF217-AS1, LOC100335030, COX14, CITED2, RPL9, LIAS, SPATS2, LINC01013, MIR548AJ1, LOC100132735, KIF25-AS1, CCDC93, WWP1, UGDH, FNDC1, SYNE1-AS1, C6orf58, MTFR2, APBB2, FAM229B, TUBE1,
MOXD1, CNKSR3, ESR1, ZBTB2, RSPH3, MIR1273C, TMEM242, UNC93A, RGS17, CERS5, BCLAF1, LOC731605, MCRS1, LARP4, KCNH3, STXBP5-AS1, TAGAP, AIG1, THEMIS, SFT2D1, PRR18, NCOA7, TEC, LINC00326, RNF146,
SCN8A, IPCEF1, MAP3K5, LOC100506804, MYCT1, PPIL4, PHACTR2, CLMB, OSTCP1, GSE1, PEX7, MIR1910, PLG, SASH1, SLC35D3, ZC3H12D, CA5A, ZDHHC14, TMEM244, GINM1, HINT3, TULP4, MIR1202, GRIK5, FABP7,
CCN2, PCMT1, LATS1, KATNA1, EMC8, COX4I1, PDE7B, LPA, KMT2D, SHPRH, FBXO30, WNT1, RHEBL1, LOC100507557, EYA4, DHH, DDN, TPD52L1, SLC7A5, LMBR1L, FUCA2, PSMG4, HIVEP2, ADGB, CD109,
PACRG, LINC01010, NHEG1, IL20RA, FAM186A, ADAT2, PEX3, FILIP1, RMND1, ALDH8A1, GINS2, GMDS, LOC729658, KIF25, SF3B5, LOC285740, EZR, SYNE1, MCMDC2, MIR3692, LIMA1, NUP43, TTLL2, ALX1, ZNF721,
ARF3, WNT10B, ATP1A3, FKBP11, DRC2, VIP, RABAC1, MIR1293, SYTL3, AKAP12, SYNJ2-IT1, PLAGL1, SLC22A23, SYNJ2, CRISPLD2, LETMD1, SLC11A2, PRKAG1, HYMAI, CSRNP2, DCPH1, LOC100505585, UST, LINC02901, TFCP2,
HIGD1C, TMT1A, HBS1L, BPHL, TUBB2B, RSPO3, USP10, MIR3662, LIPE, PAFAH1B3, PRR19, CIC, TMEM145, MIR4465, SLC6A15, MEGF8, CNFN, LOC390937, CDYL, FIGNL2, MIR4463, DSE, TAB2, SUMO4, TARID,
LOC100128176, MIR3918, CCDC170, ARHGEF1, SENP6, KATNBL1P6, LOC100507406, SLC4A8, SERAC1, DIP2B, SLC17A5, TCP10L3, LOC729995, CLCNKB, SGK1, LINC01277, ADGRG6, LOC644135, AHI1, WFDC1, ZC2HC1B, RASSF9, IL22RA2, AHI1-DT, DNAAF1,
LTV1, LOC100507194, PXDC1, GTF2H5, ERF, ARHGAP18, TUBB2A, LOC100507336, SNX9, MYO6, LRRIQ1, MEAK7, NTS, ATG101, LOC100132272, GSK3A, DEDD2, ZNF526, NR4A1, ATP5MC2, HMGA1P7, LOC153910, FRMD1, RIPK1, MARVELD3,
TAMALIN, ACVR1B, ZNF574, KLHL36, IFNGR1, MAF, ATP2C2, LOC401286, OSBPL8, LALBA, LOC100507662, TMTC2, IRF8, ATF1, GMDS-DT, KCNE1, TAF1C, GLS2, ITPKC, SPRYD4, EEF1A1, MTO1, OOEP, LYLDT1, OR8S1,
FAM217A, DPPA5, KHDC3L, FAM135A, GALNT6, BBS10, CIBAR2, CELA1, CALCOCO1, BIN2, LOC400548, SDHAF4, LOC100507506, COTL1, ECI2, TEX56P, EXOC2, DDX43, CGAS, BAZ2A, OLIG3, LOC100130476, TNFAIP3, MIR4323, LOC100505622,
POU2F2, ACTMAP, SNRPA, MIA, NMBR, VTA1, PHLPP2, KCNE2, HUS1B, H4C5, H4C4, H3C4, H2BC7, H2AC7, HSDL1, LOC285768, ACVRL1, MIA-RAB4B, MIP, POU6F1, MYB, TSPAN19, TMPRSS12, SMIM11, COQ8B,
MIR548A2, GAPT, PLK2, H4C9, H2AC11, H2BC12, H2AC12, MIR3143, ANP32D, LOC100129033, MBTPS1, SNORA70D, KCNG4, DAZAP2, SMAGP, CD79A, CHST4, TAT, LOC100132529, IMPG1, PPM1N, KRT7, RAB4B, MLYCD, PRSS16,
DMRTC2, RPS19, SNORD59B, SNORD59A, KCNQ5, PERP, RXYLT1, LTBP4, PRP4K, RTN2, ZNF23, ZNF19, AP1G1, LOC388820, H2BC11, RBMS2, ATP5F1B, TXNDC5, ANKRD33, ADAD2, NUMBL, RAB4B-EGLN2, MIR548AE2, FOXF2, LOC100129461,
SMAP1, SUSD6, H2BC8, CALB2, PTGES3, KU-MEL-3, NACA, PRIM1, ZDHHC7, CMTR2, ZNF821, ATXN1L, SRGAP1, OR10AD1, RPP40, FOSB, VASP, H1-7, ZNF641, ERCC1, POLR1G, CXCL17, SMUG1, LYPD4, TGFB1,
H2AC8, H4C13, H3C11, H4C11, H1-5, H4C12, H2BC15, H2AC16, H2AC15, H3C6, PPP1R13L, MDC1, FLJ43763, SETD3, GLYCAM1, LINC02381, SNRPD2, QPCTL, LACRT, DCD, MIR4645, SERPINB9P1, MIR642B, MIR642A, LOC100505923,
TUBB, LDB2, MIR4282, KICS2, KCNQ5-AS1, PAK1IP1, PPP1R1A, LOC100289511, FOXQ1, HSD17B6, POM121L2, HNRNPA1, CBX5, MIR3198-2, HOXC9, MIR196A2, HOXC10, GIPR, SRSF5, NAP1L1, HOXC8, LINC02874, LINC00592, NFE2, EGLN2,
MIR615, HOXC5, HOXC6, HOXC11, DMWD, DMPK, SNORD71, MIR330, EML2-AS1, HOXC4, EML2, KRT80, LOC388553, FBXO46, SIX5, H3C10, H2BC13, H2BC14, H2AC13, H2AC14, IST1, HCCAT5, LOC100652897, ZFHX3, LOC100506172,
FOXC1, SERPINB1, OPA3, KHDC1, HDAC7, CCHCR1, BCKDHA, B9D2, HOXC12, HOTAIR, PKD1L3, SHKBP1, FLJ12825, CSNK1A1, HOXC13-AS, HOXC13, EXOSC5, TMEM91, CYP2F1, LOC100270746, NRM, FLOT1, PDE1B, LOC100240735, LOC100240734,
KRT81, KHDC1L, IER3, PSORS1C2, TCF19, B3GAT2, PMFBP1, C16orf95, TMEM14C, RIMS1, B3GNT8, DHX38, CCDC177, LOC100506379, NOP2, CCDC97, TXNL4B, SLC48A1, CARMN, TRIM27, C6orf52, KCNQ5-IT1, GCNT2P1, GPR4, DHODH,
H3C12, HP, MIR148B, CCDC85C, PLEKHD1, ABCD4, TMEM14B, GRPEL2, LOC100293211, TAP1, PSMB8, PSMB8-AS1, LOC401242, MAK, SERPINB9, MIR495, MIR543, ARHGEF37, MIR1193, MIR494, VRTN, PHLDA1, PPP1R18, LINC00240, DHX16,
ADAM6, FAM30A, MIR1185-2, NCKAP1L, MON2, C12orf56, MIR376A2, MIR376A1, MIR376C, MIR376B, MIR300, MIR654, MIR1185-1, IRF4, GUSBP2, MIR143, MIR145, CHD4, ERCC2, MIR1197, MIR379, MIR411, MIR380, MIR323A, MIR758,
MIR299, MIR329-2, MIR329-1, PSORS1C1, LOC100127974, SCARNA11, WDR25, KLC3, ERG28, CYP2A13, OGFRL1, CDSN, HTATSF1P2, SERPINB6, LINC01011, OSGIN1, GUSBP4, POM121L14P, DLK1, BCL11B, CLASRP, OR2H1, ZNF311, BEGAIN, ITGA5,
CCDC184, RAPGEF3, NECAB2, POU5F1, NQO2, ELOVL2, PCYOX1L, IL17B, SPTBN4, ENDOU, FLVCR2, GEMIN7, ZNF296, SLC38A8, TTLL5, ATAT1, SLC25A47, PPP1R37, MAS1L, WRNIP1, AXL, IFFO1, H2AC17, GCNT2, H2BC17,
CYP2S1, VSX2, SLC10A1, OR2B2, HPR, LINC01465, XPOT, CCNK, LOC100131289, COPZ1, C6orf136, MIR544A, MIR889, MIR539, MIR381, MIR655, MIR487B, MIR487A, PSORS1C3, LDHD, MIR345, MIR382, MIRLET7I, H4C7, H4C6,
H1-3, H3C7, WARS1, PSMB9, JAG2, LPAR5, MEG3, ZFP1, SCAND3, CYP2A6, GPX5, LOC100509764, KRT86, TAP2, TRIM31, SLC25A29, KRT83, GCM2, HNRNPUL1, OR10C1, YY1, MIR30C2, MIR30A, EML1, RELB,
PGK2, PIANP, WDR20, GPR84, CKM, DMAC2, ZNF384, ING4, LINC00472, MIR770, APOC4-APOC2, APOC4, CRISP2, ELOVL2-AS1, MRPS18B, CRISP3, GTSF1, HSP90AA1, MIR4507, NUDT14, MUCL3, LINC01012, LINC01600, TMED8, GAPDH,
OR11A1, ESRRB, RAB3C, ACOXL, MIR485, MIR134, MIR668, MIR323B, HLA-DMB, HCG27, LOC100506358, ACRBP, LINC01015, CLBA1, MARK4, TGFB3, ZNRF1, SYCP2L, SYNDIG1L, NKPD1, FAM50B, GTPBP2, CAP2, BLOC1S5-TXNDC5, POLR1HASP,
DPF3, TRIM26, GPR132, H2BC9, MAD2L1BP, FAM8A1, PPP1R10, H3C8, DEGS2, MON1B, MEG8, H2BC10, GPX6, MYLK4, CTRB1, TBK1, ZNF385A, MIR4709, NPC2, ADGRF4, ISCA2, MIR2392, RSPH9, MOK, SERPINA2,
GTF2H4, HLA-J, TRAPPC6A, BMP6, MIR342, MIR151B, TRIM38, RNF39, CHST6, POLH, OR12D2, SMIM13, TJAP1, POLR1C, LRRC73, YIPF3, AHNAK2, DLK2, EVL, VIPAS39, NUP153, CLPTM1, H4C8, APOC1, APOC1P1,
MUC21, APOC2, ERVFRD-1, AHSA1, NOXRED1, SAMD15, SYCE1L, UNC79, LOC100288160, SNORD112, MIR337, MIR136, MIR665, MIR493, MIR433, MIR432, MIR431, RTL1, MIR127, CDCA4, BRF1, VARS2, CYP2G1P, LINC02914, CTRB2,
BCAR1, RBM24, ATG2B, MRPS18A, GLG1, APOE, MIR154, MIR496, UBD, LTBP2, BLOC1S5, MTRNR2L9, PEX6, NKAPL, GSTZ1, MIR377, RYR1, IFT43, MIR5689, OPN5, BLOC1S3, DYNC1H1, RFWD3, CYP2B7P, PLD4,
AMIGO2, PTCHD4, MAP4K1, LOC100506431, ISM2, SPRED3, PSMD8, GGN, CATSPERG, PPP1R11, POLR1H, CEP170B, DICER1, BAZ2B, GNMT, OR12D3, TMEM231, VN1R10P, BTN1A1, LOC100130815, OR14J1, EEF1E1-BLOC1S5, HCG11, VASH1, SIVA1,
HMGN4, TOB2P1, ZSCAN9, AREL1, PCED1B, RHAG, NCAPD2, ABCC10, ABCF1, MIR877, HLA-L, YLPM1, PCED1B-AS1, XPO5, ZKSCAN8, CD2AP, ZNF318, ZKSCAN8P1, PACS2, LOC100294145, EXOC3L2, SFTA2, ADSS1, OR2B6, BDKRB1,
LRRC74A, HCG9, GABBR1, TRIM15, CLEC18B, NPIPB15, LOC283922, PSMD7, ANGEL1, TEX22, LOC100507437, MTA1, ZSCAN26, EEF1E1, OR2H2, MIR409, MIR410, MIR369, MIR541, MIR412, MIR656, CRIP2, SNORD32B, CRIP1, ZKSCAN4,
BTBD6, LOC285819, DICER1-AS1, CNPY3, PSG3, SNORD114-31, SNORD114-30, SNORD114-20, SNORD114-1, SNORD114-6, SNORD114-5, SNORD114-4, SNORD114-14, SNORD114-22, SNORD114-23, SNORD114-21, SNORD114-26, SNORD114-27, SNORD114-24, SNORD114-25, SNORD114-28, SNORD114-29, SNORD113-8, SNORD113-9, SNORD113-4,
SNORD113-5, SNORD113-6, SNORD113-7, SNORD114-8, SNORD114-9, SNORD114-3, SNORD114-2, SNORD114-7, SNORD114-19, SNORD114-18, SNORD114-13, SNORD114-12, SNORD114-11, SNORD114-10, SNORD114-17, SNORD114-16, SNORD114-15, OR5V1, DDR1, LOC100129636, OR2W1, OR2B3, MIR3173, PGBD1, ZNF839,
TSLIG3C, COPS7A, NECTIN2, KCNK6, ADGRF1, CLMN, CYP2B6, TOMM40, HLA-DOB, ADAMTS18, PTCRA, SLC17A3, SNORD113-1, SNORD113-3, SNORD113-2, WDR59, OR2J2, ABT1, SLC17A2, FA2H, BTN2A1, PIP5K1P1, OR2J3, RPAP3, HCG22,
POMT2, MIR4640, TEDC1, TRIM10, ZNF204P, TRIM39-RPP21, CINP, ADGRF2P, SIRT5, HCG18, RPP21, TRIM39, TRIM40, PRIMA1, MUC22, MIR4698, TUNAR, FCF1, PROX2, SERPINA12, TMEM170A, LOC100129345, SLC22A7, CRIP3, RANBP9,
NOL7, ZSCAN16, ZSCAN16-AS1, ZSCAN12P1, ZNF391, ZNF165, C14orf132, VESTAR, CFDP1, ZNF322, SCARNA10, PRR3, SCARNA27, TMEM63C, ADGRF5, MIR370, AKT1, MCUR1, ZC3H14, EIF3K, MEP1A, ENO2, ATN1, CEACAM1, ZSCAN12,
RNU7-1, ACTN4, MOG, CEACAM8, ZSCAN23, GSKIP, SERPINA1, ERICH4, TEX101, PRX, SERTAD1, SERTAD3, MRPL51, MEG9, HIPK4, BTN3A3, PLD3, C12orf57, BLVRB, PTPN6, MLKL, RASGRP4, LOC100509553, SERPINA13P, BCAM,
ZBTB42, NTF3, TCL1A, ZDHHC22, MLF2, CHST5, ZNF225, AMN, C6orf15, SERPINA9, DPY19L2, LOC100379224, ZNF284, ZNF223, ZNF224, IFITM4P, SERPINA10, LINC00523, BDKRB2, TSPAN9, PTPN21, BTN2A2, HHIPL1, SLIRP, ALKBH1,
LIN52, PRIM2, GABARAPL2, BATF, TECPR2, GPATCH2L, SERPINA4, VAMP1, BTN2A3P, BTN3A1, GNS, RASSF3, ZFP57, SERPINA3, SMOC1, MIR1260A, NGB, DLST, DEK, CD177, HLA-DQA2, SNW1, ZSCAN31, ZKSCAN3, PTMS,
SERPINA5, YIF1B, LYPD3, LRRC23, SLC29A1, HLA-F, SERPINA6, ADCK1, LOC100133207, FOXN3-AS1, CYP46A1, SPATA7, MIR548U, INF2, PSG1, C6orf141, LAG3
